meiotic cell cycle checkpoint signaling (GO:0033313)
Rattus norvegicus, miEAA, GO Annotations indirect mature

microRNAs (1):
- rno-miR-132-5p
